Organism: Homo sapiens
Source: Probes & Drugs

Targets (6):
- HTR3D (5-hydroxytryptamine receptor 3D): biochemical pActivity 6.82
- HTR3B (5-hydroxytryptamine receptor 3B): biochemical pActivity 6.82
- HTR3E (5-hydroxytryptamine receptor 3E): biochemical pActivity 6.82
- HTR4 (5-hydroxytryptamine receptor 4): agonist; biochemical pActivity 7.7
- HTR3A (5-hydroxytryptamine receptor 3A): biochemical pActivity 6.82
- HTR3C (5-hydroxytryptamine receptor 3C): biochemical pActivity 6.82

Compound: SC-53116
